GOCC_TRNA_METHYLTRANSFERASE_COMPLEX
Homo sapiens, MSigDB 2026.2.Hs, GO cellular component

tRNA methyltransferase complex

Exact source: GO:0043527

Members (15):
ALKBH8, BUD23, HSD17B10, METTL1, METTL6, SARS1, THUMPD2, THUMPD3, TRMT10C, TRMT11, TRMT112, TRMT6, TRMT61A, TRMT61B, WDR4
